Organism: Homo sapiens
Source: ChEA3 tissue library, adipose
Content: genes co-expressed with the factor in samples of this tissue

Co-expressed genes (300):
LTBP3 LAMB2 HDAC7 ARHGAP1 EHBP1L1 SSC5D ADGRA2 MEF2D PACS1 TIMP2 MRTFA ARHGEF17 ACTN4 PEAR1 NISCH PML NPIPA1 RUSC2 SGSH CSNK1D NLGN2 ATF6B MEGF6 ATXN2L SAMD4B
MAN2B2 DVL3 ANKRD11 CAMTA2 PIP5K1C SORBS3 FHIP2B GAA MLLT1 SYNGAP1 BGN SLC12A4 ZMIZ2 SETD1A CRTC1 SLIT3 STING1 PLXND1 WWC3 FBRS MED15 GGA3 TTC7A LAMP1 HNRNPUL1
PKD1P6 DPYSL3 RELA MAFK MLXIP CDC42BPB PXN MAPK8IP3 LRP10 LENG8 ZNF865 CHERP AC138969.4 MAST2 PLXNA3 POLR2A SKI SEC16A ATN1 ARHGAP17 NR2F2 ABR INPPL1 TGFB1I1 SLC9A1
MINK1 TSC2 PRRC2A RAI1 PRR12 MED25 LRCH4 FLYWCH1 PTPN23 EHD2 CLSTN1 HDAC10 TMEM8B DTX3 BAHCC1 ERF COL8A2 TCF25 SYDE1 TNPO2 LIMS2 TNRC18 BCL9L MED22 CUEDC1
NCOR2 ENG BICRA RAB11FIP3 ULK1 SYVN1 SNX33 TMEM184B PIAS3 CSRP1 NCKAP5L ZDHHC8 CDC42EP1 PPP1R13L SUPT5H ZNF142 HSPG2 GDI1 GIGYF1 IFFO1 CIC ARHGEF1 PKD1 POM121 CLCN7
SLC26A10P PDGFRB CYTH3 PCDHGC3 MYO9B SNRNP70 RUSC1 PCSK7 CABIN1 CPSF1 APP ECE1 GLG1 DNM2 CNN1 ELF4 FBXL7 CNOT12 MTA1 LEMD2 PRRC2B KIFC3 TUBGCP6 MZF1 KDM2A
SLC16A5 MBD6 FCHSD1 NFIX SUPT6H PLCD3 SETD1B AGRN TBC1D17 KHSRP PLXNB2 ZMIZ1 IDUA MYH10 WWP2 ADAMTS10 RAB11B SCAMP4 DMWD POFUT2 GNA12 PHF2 ITGA11 SIN3B NFE2L1
GNB3 KANK2 PTBP1 SSH1 RHBDF1 RP4-800G7.2 CEP164 TICAM1 PKN1 ZNF703 NFATC4 ZCCHC14 ZBTB7A AP2A2 CSNK1E NUCB1 EFEMP2 ZNF213 MAML1 STARD3 FARP1 CTTN AKAP17A TPCN1 PDLIM7
HIC1 LRRC32 NUAK1 MRC2 TBCD MNMIP1 PPP1R18 PDE4A ARFGAP1 ZNF276 BAG6 SRRM2 KLC1 SF1 TCF3 NOTCH3 SSBP3 TEAD3 TCF7L1 NDST1 DAB2 ADARB1 THBS3 EHMT2 DLGAP4
CROCC LZTR1 KMT2B NPEPL1 OSBPL5 TREX2 CYBC1 TMEM127 UBA1 GABBR1 LTBP4 NPDC1 ZNF496 SF3A2 MTCL2 ZNF618 RIPOR1 ARHGAP33 GRN TNK2 SH2B1 PELP1 BRPF3 RP11-958N24.1 LTBP2
ZNF783 PODN ARHGAP23 KCTD15 ANTXR1 GAK CDK11B SNAPC4 MICALL2 TMEM259 MARVELD1 COL18A1 POM121C RIN3 INPP5E RANBP3 ZYX GPR107 ACIN1 COL16A1 MIB2 NSUN5P1 CACNB1 WDR90 LZTS2
IFT140 PPT2 LAMA5 HCFC1 EPHB4 HNRNPA0 LRP5 GNAI2 GJC2 DACT1 GLIS2 PLD2 SLC39A13 EXD3 FGFR1 RNPS1 PITPNM2 PRSS53 PI16 RARA PKD1P1 LPCAT4 SHFL TAPBP TMEM214

Transcription factor: AEBP1 (AE binding protein 1)
